# detection of diacyl bacterial lipopeptide

Organism: Mus musculus
Source: Gene Ontology annotations
Aspect: biological process
Evidence codes: ISO sequence orthology

The series of events in which a diacylated bacterial lipopeptide stimulus is received by a cell and converted into a molecular signal. Diacylated bacterial lipoproteins are lipopeptides of bacterial origin containing a nonprotein moiety consisting of two acyl groups.

Genes annotated directly (2):
- Tlr2 (toll-like receptor 2): acts upstream of or within, ISO
- Tlr6 (toll-like receptor 6): acts upstream of or within, ISO

Identifier: GO:0042496
Synonyms: detection of diacylated bacterial lipoprotein
Parent terms: is a detection of bacterial lipopeptide; is a response to diacyl bacterial lipopeptide
